# regulation of translational initiation by eIF2 alpha dephosphorylation (GO:0036496)

Organism: Homo sapiens
Source: miEAA, GO Annotations indirect mature

microRNAs (44):
- hsa-miR-125b-5p
- hsa-miR-1293
- hsa-miR-136-5p
- hsa-miR-140-3p
- hsa-miR-148b-5p
- hsa-miR-17-5p
- hsa-miR-1827
- hsa-miR-1910-3p
- hsa-miR-192-5p
- hsa-miR-215-5p
- hsa-miR-2467-3p
- hsa-miR-3180-5p
- hsa-miR-3192-5p
- hsa-miR-34b-3p
- hsa-miR-3612
- hsa-miR-3614-5p
- hsa-miR-363-5p
- hsa-miR-3929
- hsa-miR-4251
- hsa-miR-4257
- hsa-miR-4277
- hsa-miR-4303
- hsa-miR-4329
- hsa-miR-4478
- hsa-miR-4483
- hsa-miR-4722-5p
- hsa-miR-485-5p
- hsa-miR-490-3p
- hsa-miR-539-5p
- hsa-miR-593-5p
- hsa-miR-6165
- hsa-miR-650
- hsa-miR-6500-3p
- hsa-miR-6511a-5p
- hsa-miR-6745
- hsa-miR-6756-5p
- hsa-miR-6761-5p
- hsa-miR-6766-5p
- hsa-miR-6874-3p
- hsa-miR-6884-5p
- hsa-miR-744-5p
- hsa-miR-769-5p
- hsa-miR-7851-3p
- hsa-miR-891a-3p
